# Melatonin Deficiency

Organism: Homo sapiens
Source: Harmonizome dataset DisGeNET Gene-Disease Associations
Set type: disease
Association: gene-disease associations curated from genetic association studies
Measurement: genetic association by data aggregation from genome-wide association and other genetic association studies

Genes (13):
- SLC26A2 (solute carrier family 26 member 2)
- MT1E (metallothionein 1E)
- SLC38A2 (solute carrier family 38 member 2)
- MTNR1A (melatonin receptor 1A)
- MT1B (metallothionein 1B)
- ASMT (acetylserotonin O-methyltransferase)
- MT1M (metallothionein 1M)
- MT1X (metallothionein 1X)
- MT1A (metallothionein 1A)
- MT1F (metallothionein 1F)
- AANAT (aralkylamine N-acetyltransferase)
- MT1G (metallothionein 1G)
- MT1H (metallothionein 1H)

Link: https://www.disgenet.org/browser/0/1/0/C4285716
